Organism: Macaca mulatta
Source: Gene Ontology annotations
Aspect: biological process
Evidence codes: IBA biological aspect of ancestor; IEA electronic annotation

Genes annotated directly (5):
- PEX1 (peroxisomal biogenesis factor 1): involved in, IBA; IEA
- PEX10 (peroxisomal biogenesis factor 10): involved in, IEA; IBA
- PEX26 (peroxisomal biogenesis factor 26): involved in, IBA; IEA
- PEX6 (peroxisomal biogenesis factor 6): involved in, IBA
- PEX7 (peroxisomal biogenesis factor 7): involved in, IEA; IBA

Genes annotated directly: involved in, IEA (5):
PEX12, LONP2, PEX5, PEX2, PEX14

Further genes annotated to more specific terms (3):
PEX13, USP9X, PEX5L

GO term: protein import into peroxisome matrix
The import of proteins into the peroxisomal matrix. A peroxisome targeting signal (PTS) binds to a soluble receptor protein in the cytosol, and the resulting complex then binds to a receptor protein in the peroxisome membrane and is imported. The cargo protein is then released into the peroxisome matrix.
Identifier: GO:0016558
Synonyms: peroxisome matrix protein import; protein transport to peroxisome matrix
Parent terms: is a peroxisomal membrane transport; is a protein transmembrane import into intracellular organelle; is a protein localization to peroxisome; is a establishment of protein localization to peroxisome
Child terms with annotated genes: protein import into peroxisome matrix, docking (4); protein import into peroxisome matrix, translocation (4); protein import into peroxisome matrix, receptor recycling (7); protein import into peroxisome matrix, substrate release (2)
